transferrin transport
Homo sapiens, Harmonizome dataset GO Biological Process Annotations 2023

The directed movement of transferrin into, out of or within a cell, or between cells, by means of some agent such as a transporter or pore. (Gene Ontology, GO_0033572)

Link: http://amigo.geneontology.org/amigo/term/GO_0033572
Set type: biological process
Association: gene-biological process associations from curated gene annotations
Measurement: association by literature curation

Genes (10):
ARHGAP1, CLTC, DNM2, LMTK2, MCOLN1, RAB11B, REP15, STEAP3, TFR2, TFRC
